Gene set: microvillus organization (GO:0032528)
Species: Caenorhabditis elegans
Database: WormEnrichr library GO Biological Process AutoRIF Predicted zscore
Set type: genes predicted for the term from their co-expression with genes already linked to it

Genes (200):
ace-2, acs-5, act-5, acy-3, adt-2, ajm-1, alp-1, ampd-1, asb-2, atgp-1, atn-1, azin-1, bar-1, bcat-1, bcf-1, blmp-1, C05D12.3, C14B9.2, C18B2.5, C37C3.2, C38H2.2, cah-3, ccch-1, cdh-1, ceh-18,
cpna-1, cpz-2, csq-1, cst-2, ctsa-2, ctsa-3.1, deb-1, dec-7, dhcr-24, dlk-1, dnbp-1, dpyd-1, dsc-4, eat-6, eef-1A.2, egl-15, egl-44, egl-8, emb-9, eps-8, F07A11.4, F07H5.5, F09B12.3, F14B8.5, F21C10.7,
F43B10.1, F49E2.2, F54D1.6, F55H12.3, F56F10.1, fard-1, fbl-1, fdgt-1, fln-2, frm-7, fut-8, gas-1, gei-1, glt-1, gly-6, got-1.2, gtl-1, gyg-1, H43E16.1, haf-4, haf-9, hda-4, hif-1, hlb-1, hpo-34,
hrg-11.3, hum-5, ifa-1, ifb-1, ifb-2, ifc-1, ifd-1, ifo-1, ifp-1, inx-13, inx-15, inx-16, irg-7, itx-1, K03B8.6, kcc-1, kcc-2, ketn-1, kin-2, klp-4, lec-1, lec-3, let-2, let-805, lev-11,
lfe-2, lim-9, lin-14, mans-2, maph-1.1, math-26, math-4, mbl-1, mca-3, mct-3, mct-4, mig-6, mlc-1, mlt-7, mrp-1, mup-2, mup-4, myo-3, ncs-2, ncx-2, nep-17, nep-2, nep-22, nhl-1, nhr-45,
nhx-2, nhx-8, nkb-1, nkb-3, nra-4, nrfl-1, oac-46, pan-1, par-1, pat-12, pat-2, pcp-1, pcp-3, pept-1, pes-7, plc-2, R07E3.1, R09H10.5, rig-6, rskn-2, saeg-1, sca-1, scav-1, shn-1, sma-5,
sma-9, smp-2, snf-3, spin-1, srr-4, T04B8.5, T08B1.1, T19D12.1, T21B6.3, T23E7.2, tag-343, tat-2, tax-6, test-1, tln-1, tmem-24, tpa-1, trak-1, tub-2, unc-116, unc-15, unc-44, unc-52, unc-53, unc-82,
unc-83, vab-10, vab-19, vha-11, vha-12, vha-15, vha-16, vha-20, vha-5, vha-6, wdr-62, xdh-1, Y102A11A.3, Y16B4A.2, Y32F6A.4, Y32F6B.1, Y43E12A.2, Y47G6A.5, Y54F10AM.8, Y65B4BL.1, ZC190.4, zfh-2, ZK121.2, zoo-1, zyx-1
